# glucosylceramide metabolic process

Organism: Danio rerio
Source: Gene Ontology annotations
Aspect: biological process
Evidence codes: IGI genetic interaction; IMP mutant phenotype

The chemical reactions and pathways involving glucosylceramides, any compound formed by the replacement of the glycosidic hydroxyl group of a cyclic form of glucose by a ceramide group. They are neutral glycolipids containing equimolar amounts of fatty acid, glucose, and sphingosine or a sphingosine derivative.

Genes annotated directly (2):
- gba1 (glucosylceramidase beta 1): acts upstream of or within, IGI with ZFIN:ZDB-GENO-220720-3 PMID:31562193; IMP PMID:31562193
- gba2 (glucosylceramidase beta 2): acts upstream of or within, IGI with ZFIN:ZDB-GENO-220720-3 PMID:31562193; IMP PMID:31562193

Identifier: GO:0006678
Synonyms: glucosylceramide metabolism
Parent terms: is a glycosylceramide metabolic process
Child terms with annotated genes: glucosylceramide catabolic process (2)
